Transcription factor: AT5G45580 (part 3 of 5)
Species: Arabidopsis thaliana
Database: AGRIS AtRegNet

DAP-seq targets, PMID 27203113, continued:
AT3G31312, AT3G31314, AT3G31365, AT3G31402, AT3G31420, AT3G31425, AT3G31470, AT3G31810, AT3G31930, AT3G31980, AT3G31990, AT3G32036, AT3G32040, AT3G32050, AT3G32110, AT3G32160, AT3G32180, AT3G32240, AT3G32385, AT3G32387, AT3G32425, AT3G32445, AT3G32455, AT3G32904, AT3G32925,
AT3G32980, AT3G33009, AT3G33011, AT3G33055, AT3G33058, AT3G33070, AT3G33103, AT3G33187, AT3G33530, AT3G33545, AT3G33565, AT3G39935, AT3G42090, AT3G42110, AT3G42140, AT3G42148, AT3G42174, AT3G42182, AT3G42186, AT3G42190, AT3G42200, AT3G42203, AT3G42233, AT3G42313, AT3G42316,
AT3G42320, AT3G42356, AT3G42390, AT3G42400, AT3G42420, AT3G42430, AT3G42434, AT3G42460, AT3G42471, AT3G42472, AT3G42478, AT3G42510, AT3G42540, AT3G42545, AT3G42570, AT3G42590, AT3G42610, AT3G42653, AT3G42656, AT3G42660, AT3G42680, AT3G42690, AT3G42728, AT3G42770, AT3G42786,
AT3G42791, AT3G42792, AT3G42794, AT3G42837, AT3G42935, AT3G42950, AT3G43005, AT3G43025, AT3G43110, AT3G43128, AT3G43144, AT3G43158, AT3G43260, AT3G43320, AT3G43330, AT3G43340, AT3G43357, AT3G43420, AT3G43425, AT3G43432, AT3G43433, AT3G43442, AT3G43485, AT3G43520, AT3G43546,
AT3G43575, AT3G43580, AT3G43590, AT3G43610, AT3G43622, AT3G43625, AT3G43654, AT3G43690, AT3G43730, AT3G43740, AT3G43832, AT3G43840, AT3G43850, AT3G43870, AT3G43890, AT3G43910, AT3G43930, AT3G43955, AT3G44000, AT3G44005, AT3G44050, AT3G44080, AT3G44090, AT3G44093, AT3G44160,
AT3G44175, AT3G44205, AT3G44215, AT3G44220, AT3G44235, AT3G44274, AT3G44326, AT3G44370, AT3G44425, AT3G44450, AT3G44510, AT3G44516, AT3G44670, AT3G44690, AT3G44700, AT3G44704, AT3G44710, AT3G44713, AT3G44755, AT3G44760, AT3G44765, AT3G44790, AT3G44800, AT3G44805, AT3G44810,
AT3G44820, AT3G44830, AT3G44935, AT3G44955, AT3G45070, AT3G45090, AT3G45180, AT3G45190, AT3G45200, AT3G45210, AT3G45220, AT3G45230, AT3G45242, AT3G45245, AT3G45252, AT3G45410, AT3G45430, AT3G45440, AT3G45443, AT3G45500, AT3G45540, AT3G45560, AT3G45660, AT3G45673, AT3G45700,
AT3G45750, AT3G45770, AT3G45775, AT3G45790, AT3G45810, AT3G45851, AT3G45955, AT3G46070, AT3G46160, AT3G46170, AT3G46186, AT3G46206, AT3G46220, AT3G46270, AT3G46340, AT3G46350, AT3G46360, AT3G46370, AT3G46384, AT3G46387, AT3G46390, AT3G46420, AT3G46500, AT3G46600, AT3G46614,
AT3G46630, AT3G46770, AT3G46840, AT3G46850, AT3G46904, AT3G46930, AT3G46950, AT3G46960, AT3G47070, AT3G47090, AT3G47120, AT3G47130, AT3G47170, AT3G47200, AT3G47210, AT3G47240, AT3G47250, AT3G47342, AT3G47510, AT3G47550, AT3G47580, AT3G47610, AT3G47675, AT3G47830, AT3G47940,
AT3G47980, AT3G48030, AT3G48060, AT3G48120, AT3G48140, AT3G48185, AT3G48195, AT3G48210, AT3G48230, AT3G48240, AT3G48344, AT3G48370, AT3G48400, AT3G48410, AT3G48460, AT3G48540, AT3G48550, AT3G48570, AT3G48710, AT3G48760, AT3G48770, AT3G48840, AT3G48860, AT3G48900, AT3G48950,
AT3G48980, AT3G49000, AT3G49030, AT3G49055, AT3G49060, AT3G49080, AT3G49115, AT3G49140, AT3G49160, AT3G49200, AT3G49210, AT3G49220, AT3G49230, AT3G49307, AT3G49320, AT3G49330, AT3G49340, AT3G49350, AT3G49400, AT3G49420, AT3G49480, AT3G49490, AT3G49510, AT3G49520, AT3G49550,
AT3G49551, AT3G49560, AT3G49630, AT3G49725, AT3G49730, AT3G49744, AT3G49770, AT3G49800, AT3G49820, AT3G49832, AT3G49890, AT3G49900, AT3G49930, AT3G50022, AT3G50030, AT3G50050, AT3G50123, AT3G50130, AT3G50160, AT3G50170, AT3G50210, AT3G50270, AT3G50301, AT3G50320, AT3G50370,
AT3G50376, AT3G50380, AT3G50390, AT3G50420, AT3G50550, AT3G50610, AT3G50620, AT3G50640, AT3G50710, AT3G50755, AT3G50835, AT3G51050, AT3G51057, AT3G51075, AT3G51090, AT3G51110, AT3G51120, AT3G51180, AT3G51190, AT3G51220, AT3G51238, AT3G51250, AT3G51320, AT3G51340, AT3G51400,
AT3G51470, AT3G51500, AT3G51510, AT3G51530, AT3G51570, AT3G51670, AT3G51700, AT3G51710, AT3G51730, AT3G51870, AT3G51930, AT3G52003, AT3G52030, AT3G52050, AT3G52100, AT3G52105, AT3G52120, AT3G52250, AT3G52302, AT3G52390, AT3G52440, AT3G52460, AT3G52470, AT3G52480, AT3G52490,
AT3G52500, AT3G52527, AT3G52530, AT3G52550, AT3G52570, AT3G52620, AT3G52630, AT3G52670, AT3G52690, AT3G52705, AT3G52730, AT3G52740, AT3G52748, AT3G52765, AT3G52830, AT3G52870, AT3G52920, AT3G52950, AT3G53010, AT3G53040, AT3G53065, AT3G53190, AT3G53235, AT3G53250, AT3G53310,
AT3G53380, AT3G53390, AT3G53400, AT3G53402, AT3G53430, AT3G53440, AT3G53470, AT3G53560, AT3G53590, AT3G53600, AT3G53611, AT3G53630, AT3G53680, AT3G53810, AT3G53830, AT3G53840, AT3G53930, AT3G53950, AT3G53960, AT3G54040, AT3G54070, AT3G54190, AT3G54290, AT3G54440, AT3G54460,
AT3G54470, AT3G54500, AT3G54510, AT3G54550, AT3G54680, AT3G54750, AT3G54780, AT3G54800, AT3G54802, AT3G54830, AT3G54880, AT3G54910, AT3G54930, AT3G55050, AT3G55070, AT3G55140, AT3G55160, AT3G55230, AT3G55310, AT3G55390, AT3G55410, AT3G55520, AT3G55550, AT3G55566, AT3G55580,
AT3G55640, AT3G55646, AT3G55670, AT3G55700, AT3G55710, AT3G55720, AT3G55760, AT3G55780, AT3G55795, AT3G55840, AT3G55870, AT3G55930, AT3G56130, AT3G56160, AT3G56230, AT3G56250, AT3G56275, AT3G56277, AT3G56310, AT3G56330, AT3G56360, AT3G56408, AT3G56420, AT3G56480, AT3G56510,
AT3G56540, AT3G56570, AT3G56590, AT3G56760, AT3G56770, AT3G56810, AT3G56830, AT3G56870, AT3G56880, AT3G56930, AT3G57000, AT3G57010, AT3G57060, AT3G57070, AT3G57120, AT3G57157, AT3G57160, AT3G57170, AT3G57250, AT3G57310, AT3G57350, AT3G57420, AT3G57460, AT3G57470, AT3G57540,
AT3G57580, AT3G57586, AT3G57620, AT3G57630, AT3G57640, AT3G57680, AT3G57720, AT3G57810, AT3G57830, AT3G57840, AT3G57880, AT3G57890, AT3G57930, AT3G57950, AT3G57970, AT3G57980, AT3G57990, AT3G58000, AT3G58060, AT3G58080, AT3G58090, AT3G58110, AT3G58130, AT3G58140, AT3G58193,
AT3G58196, AT3G58210, AT3G58220, AT3G58230, AT3G58240, AT3G58290, AT3G58320, AT3G58330, AT3G58380, AT3G58400, AT3G58410, AT3G58420, AT3G58430, AT3G58450, AT3G58480, AT3G58530, AT3G58550, AT3G58570, AT3G58590, AT3G58610, AT3G58640, AT3G58660, AT3G58690, AT3G58720, AT3G58760,
AT3G58770, AT3G58800, AT3G58830, AT3G58860, AT3G58900, AT3G58920, AT3G58950, AT3G58975, AT3G58980, AT3G59000, AT3G59110, AT3G59120, AT3G59150, AT3G59160, AT3G59180, AT3G59190, AT3G59210, AT3G59260, AT3G59270, AT3G59300, AT3G59350, AT3G59390, AT3G59415, AT3G59440, AT3G59490,
AT3G59570, AT3G59590, AT3G59620, AT3G59630, AT3G59650, AT3G59660, AT3G59670, AT3G59680, AT3G59750, AT3G59845, AT3G59890, AT3G59910, AT3G59950, AT3G60040, AT3G60070, AT3G60080, AT3G60200, AT3G60245, AT3G60260, AT3G60270, AT3G60320, AT3G60340, AT3G60410, AT3G60420, AT3G60490,
AT3G60520, AT3G60540, AT3G60580, AT3G60610, AT3G60690, AT3G60730, AT3G60760, AT3G60770, AT3G60790, AT3G60897, AT3G60910, AT3G60961, AT3G61090, AT3G61118, AT3G61280, AT3G61300, AT3G61310, AT3G61410, AT3G61480, AT3G61490, AT3G61500, AT3G61610, AT3G61670, AT3G61680, AT3G61690,
AT3G61723, AT3G61755, AT3G61763, AT3G61810, AT3G61826, AT3G61900, AT3G61950, AT3G61962, AT3G61980, AT3G62010, AT3G62040, AT3G62060, AT3G62070, AT3G62110, AT3G62200, AT3G62240, AT3G62260, AT3G62270, AT3G62280, AT3G62310, AT3G62336, AT3G62350, AT3G62370, AT3G62380, AT3G62422,
AT3G62450, AT3G62455, AT3G62490, AT3G62530, AT3G62570, AT3G62580, AT3G62590, AT3G62620, AT3G62630, AT3G62640, AT3G62650, AT3G62790, AT3G62820, AT3G62850, AT3G62930, AT3G62940, AT3G62960, AT3G62970, AT3G63020, AT3G63040, AT3G63095, AT3G63210, AT3G63233, AT3G63240, AT3G63290,
AT3G63320, AT3G63400, AT3G63460, AT3G66654, AT4G00090, AT4G00160, AT4G00200, AT4G00232, AT4G00250, AT4G00270, AT4G00305, AT4G00342, AT4G00390, AT4G00500, AT4G00525, AT4G00530, AT4G00585, AT4G00670, AT4G00695, AT4G00750, AT4G00755, AT4G00780, AT4G00872, AT4G00880, AT4G00890,
AT4G00895, AT4G00905, AT4G00940, AT4G00990, AT4G01000, AT4G01023, AT4G01040, AT4G01140, AT4G01150, AT4G01210, AT4G01230, AT4G01240, AT4G01270, AT4G01290, AT4G01328, AT4G01330, AT4G01340, AT4G01355, AT4G01390, AT4G01455, AT4G01505, AT4G01516, AT4G01530, AT4G01570, AT4G01580,
AT4G01600, AT4G01735, AT4G01740, AT4G01790, AT4G01860, AT4G01865, AT4G01870, AT4G01880, AT4G01883, AT4G01915, AT4G01925, AT4G01935, AT4G01975, AT4G01990, AT4G02005, AT4G02010, AT4G02030, AT4G02055, AT4G02090, AT4G02100, AT4G02120, AT4G02140, AT4G02180, AT4G02200, AT4G02210,
AT4G02300, AT4G02320, AT4G02370, AT4G02410, AT4G02580, AT4G02655, AT4G02660, AT4G02750, AT4G02800, AT4G02820, AT4G02840, AT4G02860, AT4G02870, AT4G02910, AT4G02930, AT4G02940, AT4G03020, AT4G03030, AT4G03038, AT4G03063, AT4G03090, AT4G03100, AT4G03115, AT4G03120, AT4G03140,
AT4G03165, AT4G03220, AT4G03260, AT4G03364, AT4G03376, AT4G03380, AT4G03450, AT4G03480, AT4G03505, AT4G03540, AT4G03590, AT4G03600, AT4G03610, AT4G03640, AT4G03695, AT4G03710, AT4G03730, AT4G03740, AT4G03800, AT4G03811, AT4G03813, AT4G03876, AT4G03890, AT4G03976, AT4G04050,
AT4G04077, AT4G04110, AT4G04167, AT4G04293, AT4G04300, AT4G04313, AT4G04315, AT4G04316, AT4G04360, AT4G04410, AT4G04460, AT4G04480, AT4G04520, AT4G04690, AT4G04692, AT4G04693, AT4G04730, AT4G04745, AT4G04750, AT4G04940, AT4G04960, AT4G04972, AT4G05091, AT4G05160, AT4G05170,
AT4G05240, AT4G05260, AT4G05270, AT4G05310, AT4G05340, AT4G05430, AT4G05475, AT4G05540, AT4G05581, AT4G05582, AT4G05584, AT4G05585, AT4G05590, AT4G05620, AT4G05631, AT4G05635, AT4G06488, AT4G06491, AT4G06496, AT4G06498, AT4G06499, AT4G06521, AT4G06530, AT4G06538, AT4G06547,
AT4G06548, AT4G06549, AT4G06568, AT4G06590, AT4G06594, AT4G06595, AT4G06608, AT4G06609, AT4G06619, AT4G06635, AT4G06636, AT4G06646, AT4G06658, AT4G06670, AT4G06674, AT4G06682, AT4G06688, AT4G06696, AT4G06700, AT4G06701, AT4G06748, AT4G06752, AT4G07336, AT4G07339, AT4G07340,
AT4G07415, AT4G07496, AT4G07580, AT4G07583, AT4G07600, AT4G07662, AT4G07675, AT4G07713, AT4G07725, AT4G07740, AT4G07742, AT4G07770, AT4G07786, AT4G07790, AT4G07803, AT4G07806, AT4G07840, AT4G07862, AT4G07915, AT4G07920, AT4G07932, AT4G07933, AT4G07934, AT4G07936, AT4G07938,
AT4G07940, AT4G07990, AT4G08020, AT4G08022, AT4G08025, AT4G08028, AT4G08038, AT4G08050, AT4G08053, AT4G08056, AT4G08090, AT4G08099, AT4G08101, AT4G08109, AT4G08110, AT4G08134, AT4G08136, AT4G08151, AT4G08160, AT4G08170, AT4G08200, AT4G08220, AT4G08230, AT4G08240, AT4G08275,
AT4G08340, AT4G08345, AT4G08347, AT4G08360, AT4G08406, AT4G08430, AT4G08450, AT4G08455, AT4G08490, AT4G08520, AT4G08530, AT4G08540, AT4G08570, AT4G08610, AT4G08670, AT4G08680, AT4G08692, AT4G08710, AT4G08780, AT4G08830, AT4G08850, AT4G08867, AT4G08872, AT4G08875, AT4G08910,
AT4G08945, AT4G08960, AT4G08967, AT4G08970, AT4G09060, AT4G09120, AT4G09130, AT4G09150, AT4G09190, AT4G09300, AT4G09390, AT4G09440, AT4G09468, AT4G09490, AT4G09500, AT4G09520, AT4G09540, AT4G09630, AT4G09640, AT4G09760, AT4G09780, AT4G09790, AT4G09810, AT4G09870, AT4G09880,
AT4G09920, AT4G09930, AT4G09940, AT4G09950, AT4G09970, AT4G09987, AT4G10010, AT4G10060, AT4G10070, AT4G10080, AT4G10130, AT4G10140, AT4G10201, AT4G10210, AT4G10290, AT4G10320, AT4G10370, AT4G10400, AT4G10414, AT4G10430, AT4G10440, AT4G10500, AT4G10540, AT4G10695, AT4G10720,
AT4G10730, AT4G10810, AT4G10820, AT4G10890, AT4G10955, AT4G10970, AT4G11000, AT4G11030, AT4G11040, AT4G11190, AT4G11200, AT4G11211, AT4G11270, AT4G11300, AT4G11310, AT4G11340, AT4G11355, AT4G11380, AT4G11393, AT4G11400, AT4G11410, AT4G11540, AT4G11550, AT4G11642, AT4G11670,
AT4G11750, AT4G11790, AT4G11800, AT4G11810, AT4G11860, AT4G11930, AT4G11950, AT4G11990, AT4G12000, AT4G12005, AT4G12065, AT4G12070, AT4G12090, AT4G12115, AT4G12130, AT4G12200, AT4G12260, AT4G12290, AT4G12405, AT4G12423, AT4G12530, AT4G12545, AT4G12590, AT4G12617, AT4G12680,
AT4G12700, AT4G12710, AT4G12740, AT4G12780, AT4G12820, AT4G12830, AT4G12840, AT4G12917, AT4G12980, AT4G13000, AT4G13030, AT4G13060, AT4G13100, AT4G13110, AT4G13120, AT4G13150, AT4G13160, AT4G13190, AT4G13230, AT4G13263, AT4G13400, AT4G13500, AT4G13505, AT4G13575, AT4G13580,
AT4G13615, AT4G13650, AT4G13710, AT4G13760, AT4G13780, AT4G13820, AT4G13840, AT4G13860, AT4G13885, AT4G13955, AT4G13968, AT4G13970, AT4G13992, AT4G14060, AT4G14090, AT4G14100, AT4G14165, AT4G14226, AT4G14240, AT4G14260, AT4G14272, AT4G14276, AT4G14280, AT4G14300, AT4G14305,
AT4G14330, AT4G14342, AT4G14358, AT4G14360, AT4G14368, AT4G14370, AT4G14385, AT4G14460, AT4G14470, AT4G14480, AT4G14490, AT4G14500, AT4G14548, AT4G14620, AT4G14622, AT4G14730, AT4G14740, AT4G14743, AT4G14780, AT4G14805, AT4G14820, AT4G14920, AT4G14970, AT4G15010, AT4G15040,
AT4G15050, AT4G15053, AT4G15060, AT4G15075, AT4G15080, AT4G15160, AT4G15390, AT4G15430, AT4G15520, AT4G15610, AT4G15630, AT4G15660, AT4G15670, AT4G15680, AT4G15690, AT4G15700, AT4G15710, AT4G15715, AT4G15740, AT4G15810, AT4G15820, AT4G15885, AT4G15890, AT4G15953, AT4G15955,
AT4G15975, AT4G15980, AT4G15990, AT4G16000, AT4G16030, AT4G16060, AT4G16070, AT4G16146, AT4G16150, AT4G16155, AT4G16165, AT4G16230, AT4G16267, AT4G16330, AT4G16400, AT4G16430, AT4G16470, AT4G16475, AT4G16490, AT4G16500, AT4G16530, AT4G16563, AT4G16610, AT4G16630, AT4G16650,
AT4G16660, AT4G16670, AT4G16710, AT4G16745, AT4G16765, AT4G16770, AT4G16790, AT4G16807, AT4G16810, AT4G16892, AT4G16915, AT4G16980, AT4G17000, AT4G17070, AT4G17180, AT4G17350, AT4G17360, AT4G17420, AT4G17430, AT4G17440, AT4G17483, AT4G17505, AT4G17565, AT4G17585, AT4G17620,
AT4G17660, AT4G17670, AT4G17680, AT4G17690, AT4G17718, AT4G17765, AT4G17790, AT4G17800, AT4G17850, AT4G17860, AT4G17900, AT4G17914, AT4G17940, AT4G17960, AT4G17975, AT4G18030, AT4G18060, AT4G18080, AT4G18180, AT4G18220, AT4G18255, AT4G18280, AT4G18282, AT4G18320, AT4G18330,
AT4G18340, AT4G18372, AT4G18375, AT4G18380, AT4G18425, AT4G18440, AT4G18500, AT4G18520, AT4G18530, AT4G18570, AT4G18580, AT4G18596, AT4G18630, AT4G18660, AT4G18670, AT4G18692, AT4G18720, AT4G18725, AT4G18815, AT4G18823, AT4G18840, AT4G18850, AT4G18870, AT4G18900, AT4G18905,
AT4G18920, AT4G18930, AT4G18940, AT4G18950, AT4G18975, AT4G19045, AT4G19050, AT4G19070, AT4G19110, AT4G19112, AT4G19150, AT4G19160, AT4G19180, AT4G19220, AT4G19370, AT4G19390, AT4G19410, AT4G19420, AT4G19430, AT4G19470, AT4G19500, AT4G19510, AT4G19520, AT4G19620, AT4G19645,
AT4G19720, AT4G19740, AT4G19750, AT4G19820, AT4G19830, AT4G19880, AT4G19900, AT4G19910, AT4G19925, AT4G19940, AT4G19970, AT4G19980, AT4G20006, AT4G20150, AT4G20160, AT4G20190, AT4G20200, AT4G20210, AT4G20220, AT4G20230, AT4G20290, AT4G20310, AT4G20320, AT4G20325, AT4G20330,
AT4G20350, AT4G20420, AT4G20430, AT4G20460, AT4G20770, AT4G20800, AT4G20820, AT4G20840, AT4G20980, AT4G21060, AT4G21110, AT4G21216, AT4G21250, AT4G21260, AT4G21310, AT4G21323, AT4G21360, AT4G21363, AT4G21366, AT4G21420, AT4G21500, AT4G21630, AT4G21640, AT4G21650, AT4G21660,
AT4G21705, AT4G21770, AT4G21780, AT4G21820, AT4G21865, AT4G21870, AT4G21880, AT4G21890, AT4G21903, AT4G21910, AT4G21950, AT4G22000, AT4G22030, AT4G22050, AT4G22120, AT4G22180, AT4G22250, AT4G22265, AT4G22290, AT4G22530, AT4G22545, AT4G22560, AT4G22580, AT4G22610, AT4G22753,
AT4G22790, AT4G22800, AT4G22820, AT4G22830, AT4G22850, AT4G22860, AT4G22940, AT4G22960, AT4G22980, AT4G23000, AT4G23030, AT4G23050, AT4G23120, AT4G23364, AT4G23440, AT4G23460, AT4G23490, AT4G23540, AT4G23580, AT4G23620, AT4G23635, AT4G23670, AT4G23730, AT4G23740, AT4G23760,
AT4G23770, AT4G23820, AT4G23840, AT4G23860, AT4G23900, AT4G23950, AT4G23970, AT4G24015, AT4G24060, AT4G24070, AT4G24160, AT4G24170, AT4G24231, AT4G24265, AT4G24300, AT4G24430, AT4G24440, AT4G24480, AT4G24590, AT4G24630, AT4G24730, AT4G24780, AT4G24860, AT4G24970, AT4G25040,
AT4G25150, AT4G25160, AT4G25170, AT4G25210, AT4G25235, AT4G25250, AT4G25290, AT4G25315, AT4G25320, AT4G25400, AT4G25410, AT4G25610, AT4G25620, AT4G25680, AT4G25770, AT4G25830, AT4G25835, AT4G25870, AT4G25890, AT4G25930, AT4G25940, AT4G26005, AT4G26095, AT4G26180, AT4G26190,
AT4G26210, AT4G26230, AT4G26255, AT4G26280, AT4G26370, AT4G26400, AT4G26410, AT4G26450, AT4G26540, AT4G26582, AT4G26620, AT4G26630, AT4G26650, AT4G26670, AT4G26710, AT4G26800, AT4G26810, AT4G26820, AT4G26880, AT4G26940, AT4G26950, AT4G26960, AT4G26980, AT4G27020, AT4G27050,
AT4G27100, AT4G27120, AT4G27130, AT4G27220, AT4G27250, AT4G27290, AT4G27300, AT4G27350, AT4G27415, AT4G27435, AT4G27510, AT4G27560, AT4G27580, AT4G27590, AT4G27610, AT4G27640, AT4G27660, AT4G27700, AT4G27720, AT4G27840, AT4G27850, AT4G27870, AT4G27880, AT4G27900, AT4G28080,
AT4G28140, AT4G28230, AT4G28260, AT4G28310, AT4G28330, AT4G28350, AT4G28360, AT4G28362, AT4G28400, AT4G28430, AT4G28440, AT4G28450, AT4G28550, AT4G28670, AT4G28703, AT4G28770, AT4G28811, AT4G28815, AT4G28830, AT4G28840, AT4G28890, AT4G28915, AT4G28960, AT4G29090, AT4G29100,
AT4G29240, AT4G29250, AT4G29260, AT4G29270, AT4G29310, AT4G29360, AT4G29390, AT4G29490, AT4G29560, AT4G29590, AT4G29610, AT4G29650, AT4G29680, AT4G29690, AT4G29710, AT4G29750, AT4G29780, AT4G29790, AT4G29870, AT4G29890, AT4G29905, AT4G29930, AT4G29950, AT4G29970, AT4G30020,
AT4G30040, AT4G30100, AT4G30150, AT4G30170, AT4G30230, AT4G30240, AT4G30260, AT4G30350, AT4G30370, AT4G30400, AT4G30450, AT4G30460, AT4G30470, AT4G30490, AT4G30540, AT4G30640, AT4G30740, AT4G30780, AT4G30800, AT4G30825, AT4G30830, AT4G30840, AT4G30872, AT4G30880, AT4G30910,
AT4G30940, AT4G30970, AT4G31010, AT4G31060, AT4G31070, AT4G31110, AT4G31130, AT4G31136, AT4G31190, AT4G31196, AT4G31230, AT4G31240, AT4G31310, AT4G31330, AT4G31340, AT4G31350, AT4G31440, AT4G31450, AT4G31480, AT4G31490, AT4G31510, AT4G31530, AT4G31570, AT4G31630, AT4G31680,
AT4G31790, AT4G31805, AT4G31830, AT4G31880, AT4G31930, AT4G31985, AT4G32030, AT4G32050, AT4G32060, AT4G32100, AT4G32110, AT4G32130, AT4G32175, AT4G32270, AT4G32272, AT4G32290, AT4G32340, AT4G32342, AT4G32350, AT4G32375, AT4G32420, AT4G32440, AT4G32460, AT4G32470, AT4G32475,
AT4G32480, AT4G32510, AT4G32560, AT4G32600, AT4G32620, AT4G32630, AT4G32640, AT4G32680, AT4G32700, AT4G32760, AT4G32765, AT4G32785, AT4G32790, AT4G32820, AT4G32870, AT4G32920, AT4G32950, AT4G33040, AT4G33060, AT4G33070, AT4G33080, AT4G33100, AT4G33120, AT4G33140, AT4G33145,
AT4G33150, AT4G33160, AT4G33180, AT4G33290, AT4G33380, AT4G33390, AT4G33490, AT4G33540, AT4G33550, AT4G33625, AT4G33660, AT4G33690, AT4G33700, AT4G33710, AT4G33770, AT4G33780, AT4G33800, AT4G33830, AT4G33840, AT4G33870, AT4G33890, AT4G33900, AT4G33905, AT4G33910, AT4G33920,
AT4G33945, AT4G33960, AT4G33970, AT4G33980, AT4G33985, AT4G34065, AT4G34080, AT4G34170, AT4G34180, AT4G34310, AT4G34330, AT4G34360, AT4G34380, AT4G34400, AT4G34420, AT4G34450, AT4G34550, AT4G34560, AT4G34588, AT4G34600, AT4G34630, AT4G34670, AT4G34750, AT4G34770, AT4G34810,
AT4G34881, AT4G34950, AT4G35030, AT4G35080, AT4G35110, AT4G35130, AT4G35240, AT4G35270, AT4G35320, AT4G35380, AT4G35530, AT4G35589, AT4G35660, AT4G35690, AT4G35710, AT4G35750, AT4G35820, AT4G35850, AT4G35870, AT4G35880, AT4G35905, AT4G35910, AT4G36000, AT4G36032, AT4G36090,
AT4G36105, AT4G36140, AT4G36150, AT4G36170, AT4G36180, AT4G36210, AT4G36230, AT4G36270, AT4G36440, AT4G36470, AT4G36510, AT4G36515, AT4G36520, AT4G36550, AT4G36560, AT4G36580, AT4G36610, AT4G36640, AT4G36648, AT4G36700, AT4G36750, AT4G36790, AT4G36820, AT4G36840, AT4G36850,
AT4G36945, AT4G36970, AT4G37090, AT4G37100, AT4G37110, AT4G37130, AT4G37175, AT4G37180, AT4G37220, AT4G37235, AT4G37240, AT4G37250, AT4G37290, AT4G37295, AT4G37445, AT4G37483, AT4G37510, AT4G37520, AT4G37553, AT4G37560, AT4G37608, AT4G37660, AT4G37705, AT4G37820, AT4G37850,
AT4G37880, AT4G37895, AT4G37950, AT4G38010, AT4G38030, AT4G38050, AT4G38060, AT4G38070, AT4G38120, AT4G38200, AT4G38215, AT4G38280, AT4G38340, AT4G38350, AT4G38540, AT4G38650, AT4G38700, AT4G38760, AT4G38870, AT4G38890, AT4G38900, AT4G38940, AT4G38950, AT4G38980, AT4G39050,
AT4G39110, AT4G39140, AT4G39150, AT4G39170, AT4G39190, AT4G39270, AT4G39280, AT4G39300, AT4G39345, AT4G39361, AT4G39420, AT4G39520, AT4G39590, AT4G39600, AT4G39630, AT4G39672, AT4G39690, AT4G39700, AT4G39720, AT4G39780, AT4G39810, AT4G39830, AT4G39880, AT4G39900, AT4G39930,
AT4G39955, AT4G39970, AT4G40042, AT4G40050, AT59, AT5G01030, AT5G01110, AT5G01130, AT5G01170, AT5G01200, AT5G01210, AT5G01215, AT5G01290, AT5G01320, AT5G01350, AT5G01365, AT5G01380, AT5G01390, AT5G01542, AT5G01595, AT5G01610, AT5G01700, AT5G01732, AT5G01740, AT5G01750,
AT5G01910, AT5G01960, AT5G02000, AT5G02050, AT5G02080, AT5G02140, AT5G02170, AT5G02180, AT5G02210, AT5G02220, AT5G02230, AT5G02370, AT5G02435, AT5G02450, AT5G02460, AT5G02580, AT5G02590, AT5G02610, AT5G02690, AT5G02700, AT5G02730, AT5G02760, AT5G02860, AT5G02890, AT5G02910,
AT5G02930, AT5G02940, AT5G02970, AT5G02980, AT5G03030, AT5G03060, AT5G03100, AT5G03110, AT5G03120, AT5G03140, AT5G03250, AT5G03310, AT5G03330, AT5G03350, AT5G03370, AT5G03377, AT5G03380, AT5G03390, AT5G03400, AT5G03420, AT5G03435, AT5G03440, AT5G03445, AT5G03450, AT5G03480,
AT5G03490, AT5G03510, AT5G03545, AT5G03560, AT5G03580, AT5G03620, AT5G03640, AT5G03705, AT5G03775, AT5G03795, AT5G03830, AT5G03870, AT5G03890, AT5G03930, AT5G03944, AT5G03995, AT5G04000, AT5G04030, AT5G04045, AT5G04080, AT5G04090, AT5G04120, AT5G04235, AT5G04310, AT5G04320,
AT5G04380, AT5G04386, AT5G04480, AT5G04680, AT5G04780, AT5G04830, AT5G04860, AT5G04910, AT5G04920, AT5G04970, AT5G04980, AT5G05010, AT5G05050, AT5G05070, AT5G05100, AT5G05130, AT5G05140, AT5G05190, AT5G05240, AT5G05330, AT5G05350, AT5G05360, AT5G05365, AT5G05450, AT5G05510,
AT5G05570, AT5G05790, AT5G05820, AT5G05840, AT5G05910, AT5G05960, AT5G05965, AT5G06043, AT5G06050, AT5G06060, AT5G06120, AT5G06260, AT5G06278, AT5G06330, AT5G06360, AT5G06370, AT5G06420, AT5G06440, AT5G06450, AT5G06470, AT5G06520, AT5G06560, AT5G06610, AT5G06670, AT5G06800,
AT5G06830, AT5G06865, AT5G06890, AT5G06970, AT5G06990, AT5G07020, AT5G07215, AT5G07225, AT5G07230, AT5G07322, AT5G07360, AT5G07420, AT5G07580, AT5G07620, AT5G07640, AT5G07650, AT5G07710, AT5G07730, AT5G07740, AT5G07760, AT5G07770, AT5G07850, AT5G07900, AT5G07910, AT5G08010,
AT5G08220, AT5G08250, AT5G08350, AT5G08360, AT5G08391, AT5G08420, AT5G08430, AT5G08440, AT5G08500, AT5G08520, AT5G08540, AT5G08560, AT5G08570, AT5G08580, AT5G08630, AT5G08650, AT5G08695, AT5G08750, AT5G09270, AT5G09290, AT5G09300, AT5G09310, AT5G09345, AT5G09430, AT5G09443,
AT5G09445, AT5G09570, AT5G09620, AT5G09700, AT5G09711, AT5G09770, AT5G09795, AT5G09800, AT5G09820, AT5G09850, AT5G09890, AT5G09910, AT5G09960, AT5G10020, AT5G10040, AT5G10110, AT5G10120, AT5G10200, AT5G10210, AT5G10278, AT5G10320, AT5G10340, AT5G10420, AT5G10580, AT5G10620,
AT5G10630, AT5G10650, AT5G10700, AT5G10740, AT5G10750, AT5G10770, AT5G10960, AT5G10970, AT5G11010, AT5G11020, AT5G11070, AT5G11080, AT5G11090, AT5G11130, AT5G11140, AT5G11220, AT5G11225, AT5G11240, AT5G11242, AT5G11250, AT5G11290, AT5G11360, AT5G11400, AT5G11410, AT5G11480,
AT5G11500, AT5G11580, AT5G11600, AT5G11610, AT5G11620, AT5G11660, AT5G11680, AT5G11730, AT5G11750, AT5G11850, AT5G11940, AT5G11960, AT5G11970, AT5G12000, AT5G12010, AT5G12100, AT5G12150, AT5G12220, AT5G12236, AT5G12270, AT5G12300, AT5G12323, AT5G12360, AT5G12400, AT5G12420
